Organism: Macaca mulatta
Source: Gene Ontology annotations
Aspect: biological process
Evidence codes: IEA electronic annotation; ISS sequence or structural similarity

Genes annotated directly (1):
- MSX1 (msh homeobox 1): involved in, IEA; ISS

Genes annotated directly: involved in, IEA (23):
ANKRD17, C4H6orf89, CALR, CCPG1, CITED2, GATA4, GDPD5, IL10, LRP5, LRP6, MAGEA4, PROX1, RAD23A, RARA, SCAND3, SLC6A4, STOX1, TBX3, TGFB2, TGM1, TRIM21, TRIM32, ZPR1

Further genes annotated to more specific terms (197):
A0A5F8AGB5, ADAM17, ADAMTS1, AIF1, ANAPC11, ANAPC5, ANAPC7, ARF6, ASNS, ATAD5, ATRX, AURKA, AURKB, AURKC, BECN1, BTC, BUB1, CCDC15, CCDC57, CCNB1, CCND1, CCND2, CCND3, CCNE1, CCNE2,
CD28, CDC14A, CDC14B, CDC14C, CDC16, CDC20, CDC23, CDC25A, CDC25B, CDC25C, CDC42, CDC6, CDC7, CDC73, CDK1, CDK4, CENPV, CEP120, CEP295, CIT, CPAP, CPSF3, CSPP1, CUL3, CXCR5,
DBF4, DBF4B, DDX11, DDX3X, DRD2, DRD3, DTL, DYNC1H1, DYNC1LI1, DYRK3, E2F7, E2F8, ECT2, EDN1, EDN3, EGF, EIF4E, EIF4EBP1, EIF4G1, EPGN, EREG, EXOC7, EZH2, FBXO5, FEN1,
FGF10, FOXA1, GEN1, GIPC1, GLI1, GPSM2, HES1, HNRNPU, HSF1, IGF1, IGF2, IL1A, IL1B, INO80, INS, INSR, KAT2B, KAT5, KIF14, KIF20B, KLHL18, KMT2E, LGMN, LSM10, LSM11,
MACROH2A1, MAD1L1, MAD2L1BP, MAP3K20, MAPK15, MBLAC1, MDM2, MDM4, MEIOC, MEIS2, MTBP, NCAPG, NCAPG2, NDC80, NKX3-1, NPM1, NPR2, NSFL1C, NSMCE2, NUMA1, NUP62, OPN1LW, PAF1, PAGR1, PDGFB,
PDGFRB, PKN2, PKP3, PKP4, PLCB1, PLK1, POC1B, PPP1R10, PPP1R35, PRAP1, PRKCA, PRKCE, PRMT6, Q9BDM6, RAB11A, RAB11FIP3, RACGAP1, RAD18, RAD21, RAD51AP1, RAD51B, RAD51C, RB1, RBM46, RCC1,
RCC2, RDX, REDIC1, RGCC, RHNO1, RHOA, ROCK2, RPS6KB1, RPTOR, RRM1, RRM2, RRM2B, RXFP3, SASS6, SIRT2, SKA1, SKA3, SLF1, SLF2, SMC2, SMC4, SMC6, SMOC2, SOX15, SPAG5,
SPAST, SPHK1, SSTR5, STIL, STRA8, STXBP4, TAL1, TAS1R2, TAS2R13, TBX2, TFDP1, TGFA, TIGAR, TPR, UBXN2B, USP2, USP22, VPS4B, WNK1, XRCC3, YTHDC2, ZNF16

GO term: positive regulation of cell cycle
Any process that activates or increases the rate or extent of progression through the cell cycle.
Identifier: GO:0045787
Synonyms: positive regulation of cell cycle progression; positive regulation of progression through cell cycle; up regulation of progression through cell cycle; up-regulation of progression through cell cycle; upregulation of progression through cell cycle
Parent terms: is a positive regulation of cellular process; is a regulation of cell cycle
Regulates: positively regulates cell cycle
Child terms with annotated genes: positive regulation of mitotic cell cycle (83); positive regulation of meiotic cell cycle (13); positive regulation of cell cycle process (177)
